positive regulation of protein secretion
Caenorhabditis elegans, Gene Ontology annotations

Any process that activates or increases the frequency, rate or extent of the controlled release of a protein from a cell.

Identifier: GO:0050714
Synonyms: up regulation of protein secretion; up-regulation of protein secretion; upregulation of protein secretion
Parent terms: is a regulation of protein secretion; is a positive regulation of protein transport; is a positive regulation of secretion by cell
Regulates: positively regulates protein secretion
Child terms with annotated genes: positive regulation of insulin secretion (1); positive regulation of Wnt protein secretion (2)
Aspect: biological process
Evidence codes: IBA biological aspect of ancestor; IGI genetic interaction; IMP mutant phenotype

Genes annotated directly (7):
- aak-2 (5'-AMP-activated protein kinase catalytic subunit alpha-2): involved in, IMP PMID:28128367
- aex-4 (t-SNARE protein aex-4): involved in, IMP (has input aex-5) PMID:18852466
- emb-9 (Collagen alpha-1(IV) chain): involved in, IMP PMID:9166417
- flp-2 (SPREPIRF-amide): involved in, IGI with npr-1 (has input pdf-1; happens during WBls:0000039) PMID:27585848
- frpr-18 (FMRFamide peptide receptor frpr-18): involved in, IGI with npr-1 (has input pdf-1; happens during WBls:0000039) PMID:27585848
- pdf-1 (Pigment dispersing factor homolog pdf-1): involved in, IGI with npr-1 (has input flp-2; happens during WBls:0000039) PMID:27585848
- W09G3.8 (Immediate early response 3-interacting protein 1): involved in, IBA

Further genes annotated to more specific terms (3):
asna-1, dpy-23, mig-14
